microRNA set: L-serine transport
Species: Homo sapiens
Database: miEAA, miRPathDB GO Biological process mature

microRNAs (1):
- hsa-miR-3920
